microRNA set: regulation of type I interferon production (GO:0032479)
Species: Homo sapiens
Database: miEAA, GO Annotations indirect mature

microRNAs (95):
hsa-let-7e-5p, hsa-let-7f-2-3p, hsa-miR-1-3p, hsa-miR-1185-1-3p, hsa-miR-1185-2-3p, hsa-miR-1206, hsa-miR-124-3p, hsa-miR-1253, hsa-miR-1277-5p, hsa-miR-1299, hsa-miR-130a-3p, hsa-miR-130b-3p, hsa-miR-146a-5p, hsa-miR-148a-3p, hsa-miR-148b-3p, hsa-miR-152-3p, hsa-miR-186-5p, hsa-miR-190a-3p, hsa-miR-192-3p, hsa-miR-192-5p, hsa-miR-193b-3p, hsa-miR-200b-3p, hsa-miR-200c-3p, hsa-miR-203a-3p, hsa-miR-203a-5p,
hsa-miR-206, hsa-miR-2110, hsa-miR-215-5p, hsa-miR-219a-2-3p, hsa-miR-219b-3p, hsa-miR-221-3p, hsa-miR-26b-5p, hsa-miR-301a-3p, hsa-miR-301b-3p, hsa-miR-3133, hsa-miR-324-5p, hsa-miR-3666, hsa-miR-3671, hsa-miR-3674, hsa-miR-374c-5p, hsa-miR-3929, hsa-miR-4251, hsa-miR-4271, hsa-miR-429, hsa-miR-4295, hsa-miR-4434, hsa-miR-4478, hsa-miR-448, hsa-miR-4516, hsa-miR-452-5p,
hsa-miR-4531, hsa-miR-4534, hsa-miR-454-3p, hsa-miR-4662a-5p, hsa-miR-4668-5p, hsa-miR-4680-3p, hsa-miR-4686, hsa-miR-4709-5p, hsa-miR-4716-5p, hsa-miR-4724-5p, hsa-miR-4725-3p, hsa-miR-495-5p, hsa-miR-5003-5p, hsa-miR-5011-5p, hsa-miR-5189-3p, hsa-miR-5703, hsa-miR-586, hsa-miR-598-3p, hsa-miR-6124, hsa-miR-6128, hsa-miR-613, hsa-miR-615-5p, hsa-miR-646, hsa-miR-6501-5p, hsa-miR-653-5p,
hsa-miR-655-3p, hsa-miR-6715a-3p, hsa-miR-6715b-3p, hsa-miR-6770-5p, hsa-miR-6771-3p, hsa-miR-6780b-5p, hsa-miR-6792-5p, hsa-miR-6793-3p, hsa-miR-6882-3p, hsa-miR-6885-3p, hsa-miR-6890-5p, hsa-miR-759, hsa-miR-762, hsa-miR-7704, hsa-miR-8082, hsa-miR-8084, hsa-miR-875-3p, hsa-miR-876-3p, hsa-miR-935, hsa-miR-98-5p
